TORC1 complex
Drosophila melanogaster, Gene Ontology annotations

A protein complex that contains at least TOR (target of rapamycin) and Raptor (regulatory-associated protein of TOR), or orthologs of, in complex with other signaling components. Mediates the phosphorylation and activation of S6K. In Saccharomyces, the complex contains Kog1p, Lst8p, Tco89p, and either Tor1p or Tor2p.

Identifier: GO:0031931
Synonyms: nutrient sensitive complex; rapamycin and nutrient-sensitive TOR complex; TOR complex 1; TORC 1 complex; TORC1
Parent terms: is a TOR complex
Aspect: cellular component
Evidence codes: IBA biological aspect of ancestor; IDA direct assay; IEA electronic annotation; IMP mutant phenotype; ISS sequence or structural similarity

Genes annotated directly (4):
- Lst8 (Lst8): part of, IDA PMID:22493059
- Mipp2 (Multiple inositol polyphosphate phosphatase 2): part of, IEA
- mTor (mechanistic Target of rapamycin): part of, IDA PMID:22493059; IMP PMID:22493059; ISS; IBA; 1 more
- raptor (raptor): part of, IDA PMID:22493059; IEA; IBA

Shown not to apply (1):
- Lst8 : part of, IMP PMID:22493059
